Gene set: ATP-dependent chromatin remodeling (GO:0043044)
Species: Caenorhabditis elegans
Database: WormEnrichr library GO Biological Process GeneRIF Predicted zscore
Set type: genes predicted for the term from their co-expression with genes already linked to it

Genes (200):
acin-1, adr-1, afd-1, ain-2, alg-2, aly-3, ani-1, arrd-1, asd-1, ash-2, attf-2, atz-1, bath-9, baz-2, bet-1, bet-2, bra-1, C01G6.3, C05D9.7, C06E1.1, C07D10.5, C16H3.3, C17E4.20, C35E7.5, C39B5.2,
C40A11.2, C52B9.8, cbp-1, ccar-1, cdc-14, cdc-25.2, cdh-4, cdl-1, cdt-1, cec-1, cec-4, cec-5, cec-8, ceh-38, ceh-86, cfz-2, chd-1, chd-3, chd-7, chdp-1, cht-1, cir-1, citk-1, coh-1, ctr-9,
cya-1, cyb-1, cyd-1, cyk-4, ddx-46, die-1, dpff-1, dpy-21, dpy-22, dpy-26, dpy-27, E02D9.1, ebax-1, EEED8.15, efl-1, emb-5, epc-1, epg-2, epg-7, F09C8.2, F12F6.1, F13C5.2, F31A3.5, F33E2.5, F33H2.3,
F44F1.6, F46H5.4, F48F7.6, F53B3.5, F53H1.4, F54D5.5, F59C12.3, F59E12.9, fbxc-51, gei-4, hasp-1, hcp-6, hel-1, hil-3, his-24, his-72, hlh-2, hmg-1.1, hmg-1.2, hmg-11, hmg-4, hmp-1, hrpa-1, hrpr-1, htz-1,
igcm-3, inx-2, inx-3, jhdm-1, K04G7.1, kle-2, let-19, let-418, let-526, lin-15B, lin-35, lin-40, lin-53, lin-66, lmp-1, lsy-2, M02D8.3, mab-20, mcm-7, mec-8, mig-14, mis-12, mnp-1, mrg-1, nono-1,
nova-1, nra-3, nrd-1, nrde-3, pbrm-1, pcmd-1, phf-10, pig-1, pix-1, pola-1, pop-1, pqe-1, pqn-21, pqn-39, pqn-80, prp-40, pxd-1, R11G1.7, rif-1.1, rnp-6, rnp-7, rsp-2, rtfo-1, sax-3, sdc-1,
sdn-1, set-1, sex-1, sftb-1, sftb-2, skr-21, sld-5, smc-3, smk-1, smrd-1, smu-2, sop-2, spat-3, spr-3, sto-1, swan-1, swsn-1, swsn-3, swsn-4, swsn-6, swsn-7, swsn-9, sys-1, T05H10.4, T09B4.5,
T18D3.1, T22B7.4, T23C6.4, T23F11.4, T24B8.3, T26C12.3, taf-3, tam-1, tba-1, top-1, top-2, tres-1, tsp-21, ubc-3, unc-37, unc-84, wnk-1, wrm-1, xnp-1, Y42H9AR.4, Y49A10A.2, Y82E9BR.17, zen-4, ZK1053.4, ztf-11
